GO term: signal transduction
Species: Sus scrofa
Database: Gene Ontology annotations
Description: The cellular process in which a signal is conveyed to trigger a change in the activity or state of a cell. Signal transduction begins with reception of a signal (e.g. a ligand binding to a receptor or receptor activation by a stimulus such as light), or for signal transduction in the absence of ligand, signal-withdrawal or the activity of a constitutively active receptor. Signal transduction ends with regulation of a downstream cellular process, e.g. regulation of transcription or regulation of a metabolic process. Signal transduction covers signaling from receptors located on the surface of the cell and signaling via molecules located within the cell. For signaling between cells, signal transduction is restricted to events at and within the receiving cell.
Identifier: GO:0007165
Parent terms: is a cellular process; is a regulation of cellular process; part of cell communication; part of signaling; part of cellular response to stimulus
Child terms with annotated genes: immune response-regulating signaling pathway (199); cell surface receptor signaling pathway (1238); G protein-coupled receptor signaling pathway (2106); serotonin receptor signaling pathway (12); phototransduction (14); hormone-mediated signaling pathway (90); carbohydrate mediated signaling (4); signal transduction involved in regulation of gene expression (3); neuronal signal transduction (3); intracellular signal transduction (1094); signal transduction in absence of ligand (11); bile acid signaling pathway (3); lipoprotein particle mediated signaling (3); sphingolipid mediated signaling pathway (14); apoptotic signaling pathway (141); necroptotic signaling pathway (8); postsynaptic signal transduction (35); granzyme-mediated programmed cell death signaling pathway (8); ligand-gated ion channel signaling pathway (24)
Aspect: biological process
Further genes annotated only to more specific terms: 1996
Evidence codes: IBA biological aspect of ancestor; IEA electronic annotation; ISS sequence or structural similarity; NAS non-traceable author statement

Genes annotated directly (5):
- TGFBR3 (transforming growth factor beta receptor 3): involved in, NAS PMID:1333192
- PLPP1 (phospholipid phosphatase 1): involved in, ISS; IBA
- NPTXR (neuronal pentraxin receptor): involved in, ISS
- JAK2 (Janus kinase 2): involved in, ISS; IEA
- SOX9 (SRY-box transcription factor 9): involved in, IEA; ISS

Genes annotated directly: involved in, IEA (2071):
A0A8W4FDI0, LOC100513817, BANK1, F1RMS1, FAM13B, A0A287AWY1, A0A286ZQ30, A0A4X1T5V1, F1RIM6, ROCK1, LOC100152003, LOC100626877, A0A8W4FMP2, ARHGAP32, TMIGD3, A0A287A642, CHRM3, P2RY4, OR5AP2, LOC110258155, LGALS9, PDE9A, A0A8W4FD72, OR9A1P, GPR75,
A0A8D0ZJY1, LOC100154185, LOC100519633, LOC100513390, APP, A0A8W4FKU8, A0A5G2Q838, LOC100152710, TIAM1, C1QTNF7, LOC100736710, RRH, LTB4R, PDE5A, A0A8W4FPN8, I3LHU0, A0A287A6W1, FFAR2-L, LOC100519587, LOC100622779, LOC110257072, LOC100517331, METRNL, A0A286ZTG4, PLCH1,
LOC100512033, OR56A1, GPR25, A0A8W4F852, PPP1R1A, LOC110259866, LOC100623744, A0A8W4FKX7, LOC100520315, ARAP1, ARHGAP6, TNFSF14, LOC110256976, OR5K4, IFNB1, LOC110258240, PDE1C, LOC100153240, ARHGAP28, GPR84, LOC100516783, LOC100153468, A0A8W4FBP6, LOC110261364, LOC110258131,
LOC100157512, A0A5G2QEC2, DIRAS3, LOC110259573, GNRHR2, IL22, TNFSF4, LGI1, LOC100514909, OR10AA1E, PTGER4, C1QA, CCR7, ERFE, SOX8, LOC100520442, SH3BP2, TAFA1, LOC100523805, ARHGAP12, LOC110256356, STAT1, LOC100525053, I3LFG9, LOC100512920,
A0A5G2QLM1, TIFAB, SAG, LOC100517216, LOC110258555, LOC110258743, A0A8W4FMH4, A0A5G2QR64, LOC100739672, DGKG, LOC110258918, LOC100156974, LOC100156762, LOC110260677, OR8D4, FGF5, IL1RAPL1, A0A287BQP6, A0A8W4FA40, LOC110259272, CCR4, TNFSF13, A0A287ASC4, ARHGAP15, LOC110260682,
LOC100155213, LOC100512207, A0A5G2QZD2, RAP2C, LOC110258234, STUB1, LOC100626191, LOC100152920, A0A5G2QVJ3, HCAR2, LOC100739528, A0A8W4FFN9, LOC106504857, LOC100737602, LOC110260680, LOC100153496, A0A8W4F9D7, LOC100520832, IRAK4, CCR2, OR51E1, NXNL1, LOC110258770, BDKRB2, A0A5G2R1Z1,
LOC100522569, LOC110258869, LOC100517934, GPR27, PRKCD, OR4E1, LOC100524576, GNA11, NPFFR2, A0A287BFN8, LOC100155752, PPARA, A0A287A8E2, OR8B4, PLCD1, GPR33, OR51T1, PTGDR2, A0A8W4FFJ5, OSGIN1, LOC100154118, ANK2, STK4, A0A287ADM5, LOC100522923,
BCR, AKT3, S1PR1, F1RHR2, LOC110258058, LOC110259584, LOC110258872, LOC110259446, LOC100518792, GPR45, LOC110258988, OR11H7, LOC110258223, F1SFA0, STC2, IRS4, IL17C, GPR183, ARHGAP35, A0A8W4FB68, LOC100514097, LOC110258263, A0A8W4FG07, LOC110258626, LOC100737033,
A0A287ARS8, GPR15, LOC100153494, F1RV02, A0A0G3VP86, CFC1, LOC110258605, A0A287BLA8, CCR3, LOC110258900, A0A287BNC3, TAFA3, LOC100154979, A0A4X1TJD4, A0A5G2Q9W0, LOC100518591, LOC110259080, GJA1, MYO9B, LOC110256972, RAF1, LOC110258997, TRHR, A0A8W4FB32, GDF15,
OPHN1, NPBWR1, LOC100514828, GRB10, LPAR3, STAT5B, BMP3, CLU, C1QTNF2, A0A8W4F931, RASSF8, LOC110258244, A0A286ZLI7, A0A8W4FM26, TLR1, PDE2A, PTGER2, LOC100518829, PDE7A, LOC110259095, LOC100157159, A0A287BRB3, OR4D11, PDE3B, A0A8W4FR54,
A0A8W4FFW6, FLT3LG, LOC110256446, GMFG, RHEB, LOC100156611, LOC110259596, PRKCE, A0A5G2QCZ6, LOC106507272, OR8K1, LOC100524268, KISS1R, LOC106507330, LOC100514232, GRB14, HGF, A0A287BK27, VAV2, A0A287AC31, LRRK2, VEGFD, LOC110259072, LOC100155397, LOC100520723,
A0A287BPT6, TLR4, LPAR4, A0A5G2R729, LOC100738522, ARHGAP19, A0A287BA42, FGF12, LOC110258726, GNA15, LOC110258293, LOC100516575, A0A286ZZ35, LOC110258748, LOC110260574, F1RIL0, BGLAP, OR5D18, LOC100516417, TLR2, LOC102157846, A0A287B3R1, GRPR, OPRM1, PIK3AP1,
ARR3, OR14K1, IL18R1, LOC100523800, A0A5G2QV06, GPR150, MAPK6, OR13G1, LOC100623139, F2RL3, STAT5A, OR4K13, A0A5G2R9T6, LOC110258741, LOC100157581, LOC100738097, LOC100521607, A0A5G2QW81, PDE10A, LSP1, F1SQ96, TMEM116, LOC110258866, A0A286ZTP2, LOC100516985,
OLF42-3, TENM2, EDN3, AGTR2, LOC110259009, DGKI, A0A8D0J005, A0A8W4FCC5, ARHGAP45, A0A8W4FMJ4, LOC106509347, GPR68, A0A8W4FPW2, ARHGAP17, NOSTRIN, LOC110256244, LOC100623819, LOC110258056, A0A8W4FEG9, LOC100739746, LOC110258551, A0A8W4FFR1, A0A5G2QA55, LOC110258128, MAVS,
SHB, LOC100153732, A0A8W4FI16, A0A8W4FPG6, A0A8W4FIE0, LOC110259005, A0A8W4FH61, EMILIN1, A0A8W4FD42, CLEC11A, LOC102162678, LOC100154169, A0A5G2QJT4, A0A8W4FC77, GPR18, A0A8W4FKJ2, TRADD, INPP5B, LOC110258231, LOC100515430, LOC110259747, A0A8W4F957, LOC100524864, IL18RAP, LOC100513311,
ARHGAP27, S1PR3, A0A4X1WB87, DGKA, RPS6KB1, OR12D3, A0A8W4F742, A0A8W4FD21, A0A5G2QIP1, LOC100621857, PLCE1, NPBWR2, LOC110259601, OR10R2, LOC100524494, F1RHR1, EPHA10, LOC100621552, OR9A2, LOC110258114, DLC1, APLNR, LOC100522850, LOC100155311, F1RTF7,
KRAS, LOC110259748, LOC100622127, AVPR2, A0A8W4F7Y5, SYDE2, A0A4X1SGZ6, LOC110258297, UTS2R, TNFRSF8, LOC106508817, OR2C1, NPY1R, RIN2, OR52R1, PDE8A, A0A287AA05, A0A8W4FHF4, LOC100513421, A0A287AGM4, A0A287A1X9, LPAR6, A0A8W4F7I7, LOC110260575, GALR3,
A0A8W4FF58, GMFB, A0A8W4F908, LOC100512761, LOC100515554, ARHGAP10, TENM4, A0A5G2QMS7, LOC110255232, A0A8W4FM41, TLR6, A0A8W4F9G5, PPP2R5C, LOC110258612, LOC100156304, LOC100156335, LOC110258644, A0A8W4FFD4, LOC100153360, APBB1IP, LOC100152570, A0A287A2Y2, LOC100518320, F1S1S8, OR9Q1,
GPR174, LOC100737977, A0A8W4FNU2, PGLYRP1, GPR141B, GPR88, LOC110259557, ARHGAP4, A0A8W4FBW5, OR10A4, SPX, GPR157, LOC100157349, LOC110259556, CHRM5, LOC100519506, HAMP, ICAM3, LOC110256239, CHN1, GPR37, ADM, AVPR1B, CXCR3, CD34,
LOC110258558, GRK4, ADRA1A, RALBP1, A0A287B1N5, LOC100620421, LOC100515345, PDE1A, MLN, FGF14, MAP2K5, LOC110259580, A0A8W4FGW5, A0A287BI54, A0A286ZTH2, HIF1A, LOC110258623, LOC100623415, A0A287BKH3, A0A8W4FME1, LOC110260679, F1RPI2, LOC100515647, LOC110259076, BRS3,
TNFSF9, A0A287A1J4, LOC110258867, LOC100623905, A0A287BEU0, CX3CR1, A0A286ZR97, F1S7F5, MAS1, LOC100517754, ARRB2, I3LU19, ARHGAP44, LOC110259752, LOC100152670, LOC110259749, DRD5, LTB4R2, OR10AH1, A0A286ZYL6, LOC100514252, RTKN, A0A287BKM0, LOC110262259, GHRL,
LOC100736743, A0A287A5M4, A0A8W4FHS5, IL1B, GNAT1, A0A5G2RCR7, LOC110256444, LOC100624276, F1RLX1, OR8K5, OR8D1, OLF42-2, LOC110258929, LOC110258115, RXFP3, LOC110258747, DGKE, LOC100739708, OPRK1, A0A8W4FBT3, LOC100156512, CHRM2, DRD3, A0A8W4FMR6, NRAS,
OR9Q2, IL26, A0A8W4FGB4, LOC100518535, LOC110258220, OR56B1, TRAF5, NLRP6, FSHR, PLCD4, LOC100523356, OR2G3, LOC100626697, LOC110259616, LOC110258401, P2RY6, LOC110258278, F1RJA0, LOC102163216, LOC100519859, A0A8W4FF15, GRK6, A0A8W4FB99, GPR62, LOC110259736,
A0A287AAZ4, A0A287ACN3, ARHGAP9, LOC110259117, OR4D10, CNR2, LOC100621039, RALGDS, RAP2B, A0A8W4FQE1, GPR19, A0A8W4FMS1, LOC110256353, GPR101, LOC100155559, LOC100153366, STAT2, LOC110259618, PDE4D, A0A8W4F8Q8, OR51G2, A0A287AXI3, LOC100524975, OR2M4, KAZALD1,
ARHGAP5, TIMP1, LOC100525329, GREM2, NFKB2, LOC100158165, LOC110258750, GNAZ, F1S7G1, A0A287A6Z3, OR10J3, GREM1, LOC110255251, IL16, A0A8W4FA78, A0A5G2QGW9, KLRK1, LOC100519710, ANK3, LOC110259258, LOC100153216, FKBP8, GPR83, A0A287AS82, PMCH,
DEPDC1B, CCR1, A0A287BRX3, A0A287B7L1, LOC100524879, GNRH2, CSF2, TENM1, LOC100124654, LOC100158167, FNBP1, GHSR, LOC110258180, LOC110259717, A0A5G2R6C2, LOC110259550, OR10G6, LOC100521802, A0A5G2R008, TAFA4, TAS2R9, GPR12, LOC100521562, LOC100624628, LOC100620552,
GRB7, SH2B1, LOC100627384, LOC110259268, CCL1, A0A8W4FJ98, CCKAR, ARAP2, LOC100738322, OR10V1, LOC110258387, UNC5CL, ADORA1, LOC100521825, A0A8D0Y6C8, A0A8W4FAJ0, LOC110259614, F1S7L5, LOC100156300, OR5AU1, A0A5G2QJM8, GNB4, LOC110259610, RSU1, LOC100154422,
CDKN1B, ARAP3, METRN, LOC110258994, A0A8W4FHK9, LPAR2, SH2B3, LOC100739499, OPN5, PLCG2, TNFRSF1A, A0A287AZW5, LOC100156225, FNBP1L, A0A287AQ62, F1RPI1, LOC110258579, LOC100525471, A0A8W4FJH7, GPR162, ACVR1B, A0A8W4FGB8, LOC100623714, A0A8W4FJP1, GNB3,
LOC110258243, F1S950, F1RNA1, P2RY10, FBN1, I3LB98, LOC100154723, ARHGAP23, YWHAZ, ARAF, LOC110259738, A0A286ZXL1, BRAF, OR11H4, GNAI1, LOC100154724, A0A8W4FJJ6, PPP1R1C, LOC100524365, GPR146, LOC100518616, RIN3, LOC100516283, LOC110258235, NECTIN4,
LOC100523664, LOC100153711, LOC100152147, LOC100518380, KNG1, MRAS, WNK1, A0A8W4FNC8, A0A8W4FEH0, A0A8W4F6S5, SCT, ANKDD1B, A0A286ZTY7, LOC100623293, A0A287ASE5, A0A5G2R3S4, LOC110258127, A0A8W4FHC0, MAP3K7, MYD88, A0A287AU39, LOC110256349, ARHGAP36, F1S9M3, PLCD3,
A0A8W4FPH2, PTAFR, LOC110258254, LOC110258905, A0A8W4FJU3, NFKB1, PDE6C, A0A8D0QWI4, LOC100156866, EDARADD, MFHAS1, ARHGAP24, ARHGAP20, LOC100736692, FADD, A0A8W4FB94, LOC110257987, C1QTNF12, TACR3, OR11L1, LOC100525165, MMRN1, A0A287BL86, ARHGAP31, TAFA2,
A0A286ZPW2, ARHGAP25, STK3, LOC110258285, PLCZ1, LOC100154323, LOC110258632, OR6Y1, A0A5G2QG53, SAV1, LOC100516851, A0A287BTB6, LOC100515886, LOC100514797, LOC110258609, A0A5G2R4Y4, LOC100623013, GPR17, GNB5, LOC100511858, LOC110259124, RGL2, LOC100625375, LOC110259010, LOC100628183,
TNFRSF11B, LOC110257179, A0A5G2R0B8, LOC100525684, F1RHN9, A0A286ZPL9, F1S9B4, LOC110255196, LOC110259063, LOC110259608, ANK1, OR4D5, LOC110259271, GDNF, LOC110258185, OR10D1S, LOC110258059, A0A287BDN8, OR10P1, LOC110258380, LOC110258262, A0A8W4FEQ0, LOC110258723, A0A8W4FBT9, NBL1,
LOC102166430, A0A8W4FE11, DGKQ, LOC100511184, OR6T1, LOC100524140, SUFU, LOC100518077, A0A8W4FND0, F1S7E9, F1RHQ5, LOC100516454, A0A287AN64, CCL20, F1RHT6, ABL2, A0A8W4FNL0, OSGIN2, RAP1B, GATA3, NMUR1, LOC110258730, A0A287BTJ9, HTR2B, A0A5G2QRC5,
A0A287AQI7, CNR1, LOC110259000, IL24, OPN4, LOC100622639, RASSF9, OR6A2, LOC110256969, LOC110260849, LOC110259732, A0A8W4F8D4, CCR5, IFIH1, A0A287AX26, LOC110255849, LOC100515562, OR11H6, LOC100521207, LOC100624524, A0A8W4FLL1, LOC110258759, LOC106510297, A0A8W4F8B5, LOC100153406,
A0A8W4FM54, LOC110258289, LRRD1, LOC110259081, LOC100523534, LOC100624226, CCR8, OR2T1, ARHGAP21, A0A5G2QFL3, LOC110259048, A0A286ZYK7, LOC100513523, LOC110258996, LOC100516817, LOC100625390, LOC110258878, A0A5G2R224, LOC100620101, LOC100522603, LOC106504186, LOC110258257, LOC100626599, DGKH, RADIL,
ADRB1, GNA14, A0A5G2Q6Z5, LOC100517545, LOC100523228, LOC110259120, LOC100523839, A0A287A9T1, GNA12, LOC100620388, TNFSF12, GNAI3, A0A287ASN7, PTGDR, LOC100737061, NMBR, NPFFR1, ARHGAP18, LOC100624006, LAMA1, AFDN, LOC100519942, LOC106507488, LTB, LOC110258717,
HTR7, LOC110256355, ARHGAP29, LOC100157953, LOC110259082, SCGB1A1, TAS2R3, A0A287ARP2, TIAM2, LOC100524094, A0A287AXC2, LOC100520237, OR2D2, OR10J5, LOC100515529, PLCL2, LOC100737983, LOC110259193, A0A5G2R1D2, SYDE1, MRGPRF, LOC110257997, GMIP, F1RMQ9, LOC100622380,
ADCY8, LOC110258148, LOC100516778, TSLP, A0A8W4F873, LOC100155519, LOC110256971, A0A5G2QQ25, A0A287A7I6, NTSR1, F1RXJ8, FBN3, LOC110259595, OR2Z1, LOC100523717, TLR10, OR5B3, OR1K1, PDGFA, PDGFRB, A0A287BI91, LOC100154552, A0A287BC29, LOC100523887, A0A8W4FBC5,
LOC100625635, LOC100525859, LOC100157239, A0A5G2QJW0, OR51C1, FGL1, GNB1, LOC100624085, LOC110258295, OR2T27, LOC100626564, XCR1, LOC100620090, LOC100516070, OR2S2, IGF2, LOC110258269, LOC100523289, GNAI2, A0A8W4F9N2, SH2B2, TIFA, LOC100622750, LOC100154120, LOC100523829,
EDNRA, LOC100511681, LOC100523117, GPR37L1, A0A8W4FEC6, A0A287AG14, A0A8W4F954, A0A5G2QEB6, TLR5, C1QTNF5, GNAS, A0A8D0XHF5, PLCXD3, LOC100622735, LOC100515618, LOC110259744, LOC100626063, FAM13A, QRFPR, HRH4, LOC100625810, LOC110259077, LOC100523913, A0A8W4FES2, A0A8W4F6G0,
STAT4, TSHR, LOC110258424, LOC110258631, PLCB1, BMX, A0A287AUC4, LRRK1, LOC100152520, LOC100523306, STARD13, IL17A, A0A8D1III2, LOC100517422, LOC100737744, A0A8W4F8B1, F1RIL3, A0A8W4FRF6, A0A287AMR7, A0A287BGE2, A0A5G2QVR4, F1SDB9, LOC106508617, FGF13, A0A5G2RCY7,
LOC100151922, LOC100526175, RASSF7, F1S1Q4, LOC110260313, DIRAS1, TIRAP, NLK, CD40LG, K7GPC3, GDF9, A0A8W4FGG5, PLCH2, CCR10, GNAT2, LOC100156955, OR8B12, A0A287AD94, A0A8D0MHF4, ACKR5, HCRTR1, CHRM4, OR13A1, IL17D, LOC100523238,
TOLLIP, OR2B11, SSTR5, OR10AD1, LOC110258167, F1S803, LOC110259549, A0A8W4FDL6, CELSR1, ADRB3, ACKR3, RGS12, LOC110259087, LOC100524030, GPR87, LOC100154852, RXFP1, ERBB4, PROKR2, PLCB4, A0A287A9E1, A0A287AGJ8, LOC110259008, PKN1, PLCG1,
GHRH, TAAR3, LOC100153340, LOC100152197, GPR31, RTKN2, A0A8W4FN28, A0A287BIT0, LOC110259042, PDE6B, GPBAR1, LOC100522263, IL20, RLN2, RHEBL1, LOC100514671, A0A287A0E5, GIP, A0A287BRR3, GPR139, LOC100520168, CXCR6, LOC110258301, LOC100518479, RASSF10,
NFAM1, LOC100522543, A0A8W4FH19, LOC110258146, A0A287ANY8, LOC100514973, A0A8W4FIT1, OR51L1, A0A8W4FJT7, OR51F2, ICAM5, F1RIL2, A0A8W4FN61, IRF7, C3AR1, LOC100525529, GALR1, GPR132, LOC110258483, F1RLX5, A0A286ZQK3, LOC100521066, DGKB, LOC110260846, IL1RN,
RIT1, A0A8W4FKD4, A0A287AGP7, LOC100517905, DGKD, LOC110258309, LEP, LOC110259600, ARHGAP26, NPY2R, LOC100627167, NENF, SNX27, LOC100156119, LOC110259162, LOC100620542, LOC100519707, LOC100518653, LOC100153719, PDE4A, NPSR1, LOC110258512, RASA1, A0A287BBI4, PITPNC1,
LOC110259716, PLCB2, A0A8W4FMV0, LOC100152666, RABEP1, SUCNR1, LOC106505477, F1RMK1, LOC110258722, LOC100511466, LOC110258891, GPR22, LOC100513333, LOC100512210, A0A8W4FGP1, LOC110259079, LOC110258932, OR6V1, LOC110258291, CUL5, IL17B, SRGAP1, A0A8W4FN45, LOC100513800, C5AR1,
F1S7M7, A0A5G2QL22, LOC100155931, MTNR1A, GPR176, TNFRSF25, HTR1E, STAT6, LOC100511653, ADORA2B, TLR7, F1RIH4, IRAK1, LOC100155823, LOC110259115, A0A287AKS0, GALP, OR6K3, F2RL2, TRAF3, LOC100155553, LOC110258451, LOC100523946, LOC100620839, LOC100625111,
TNK2, A0A5G2QRR3, A0A5G2QLJ7, LOC110257045, LOC110258255, A0A286ZYV8, OR2K2, A0A5G2RIH3, GAL, A0A8D0QSD6, RGS14, GPR3, A0A4X1TCW8, LOC110258736, OR51F1, LOC110258622, LOC110258903, LOC110260576, LOC110258552, RXFP4, LOC100738387, CDT1, OR51B5, LOC100526152, LOC102165549,
ADORA2A, LOC100521433, MC5R, NRG2, LOC100155398, TRAIP, ANGPTL3, HRH3, OR13C4, ADRA2B, A0A287AGY4, LOC100516933, LOC110258737, OR2T6, LOC100516591, A0A8D0PS95, A0A287ASI6, TAAR9, OR10D3, DGKZ, OR51Q1, LOC110258934, LOC110258252, LOC100514941, A0A287A3E5,
A0A8W4FJU9, A0A8W4FN72, CCDC88A, DRD2, RGS1, A0A287A6K6, A0A8D0T876, RAP2A, PKN2, ACKR4, LOC100156296, A0A8W4F9K3, LOC110259554, LOC100155689, A0A8W4FGW6, WNK4, AVPR1A, LOC100519839, LOC110258557, LOC110259751, PKN3, OR10A7, RGMB, LOC110259555, A0A8W4F730,
LOC100155959, SLIT2, A0A286ZMI8, LOC100520398, LOC100620277, A0A287BNL4, F1S7L2, LOC100515469, CHRNB2, F1RTF9, OR8D2, F1S7B5, ACKR2, A0A5G2QDL6, A0A8W4FKF5, ECM1, LOC100156904, LOC100522746, THOC1, NPY, A0A287AF61, RIPK1, LOC100524192, LOC100152496, LOC100511620,
LOC110259070, A0A5G2QQ87, LOC100738896, OR8B8, GRK3, A0A286ZQG1, LOC100154752, LOC100620469, LOC100624683, RLN3, A0A287ABP2, LOC110259750, LOC100518052, LOC100156995, LOC100737179, CCR6, ERAS, PPP1R1B, A0A287AZC3, LOC100623928, A0A287AH48, LOC110259116, RABEP2, LOC100152495, I3LQF2,
CELSR3, GPR55, RALB, SIT1, LOC110258434, IGFBPL1, LOC110259598, APOB, MC3R, RAPH1, LOC100519244, LOC100738816, RHPN1, A0A287BG96, ANKDD1A, LOC110255299, A0A8W4F9L1, FGF21, LOC110258895, LOC100520313, LOC110258989, LOC100155520, IGFBP7, LOC100157439, RANGAP1,
PPP1R12B, IL25, DGKK, F1RHS9, I3LUB6, SSTR3, A0A287B934, LOC102164683, LOC100522627, LOC110258113, PPP1R12A, LOC100157547, IL33R, A0A287ANZ0, LOC100524789, F1S9N1, RASIP1, FGF8, IL36R, OR13H1, LOC110259743, LOC100519378, A0A287A6R8, LOC100154782, LOC100519759,
MLNR, LOC100513517, A0A287AX08, TGFBR1, PDE6A, OR10AC1, LOC100524665, A0A287B8U1, MCHR2, C1QTNF8, LOC100155512, GPR119, A0A287BR92, LOC110259200, A0A8W4FGV7, RHPN2, LOC100515602, A0A8W4FF75, OR4K2, CALCOCO1, RETNLB, LOC100515706, A0A287A433, LOC110258271, PPP1R12C,
GALR2, LOC106506441, PTGIR, LOC100522977, OR10G3, A0A287AVA2, A0A5G2RL63, A0A287BE55, LOC110261379, A0A8W4F7U6, LOC100152311, PPP2R5D, F1RHP0, CXCR5, A0A8W4FMT8, LOC110258482, PPARD, LOC110256319, LOC110258511, A0A287AL06, OR51G1, LOC110259118, LOC100516243, A0A8W4FGI6, LGR5,
LOC100513612, LOC110258870, LOC100518203, NTSR2, I3L9Z9, OR2B6, LOC110258402, LOC100521089, OR2V1, CUL3, A0A8W4FLI7, LOC110258935, LOC106505821, OR9I1, LOC110259068, LOC100155405, TRAF2, A0A5G2QC04, LOC110256289, TTR, PPP2R5E, GPR161, A0A8W4FIP5, LOC110258217, A0A8W4FIA3,
DRD1, LOC110258725, OR2G2, CD86, A0A8W4FAX9, LOC100517394, ERBB2, A0A287A7K6, A0A286ZL50, LOC110260844, ADRB2, PIDD1, LOC100524142, WNT11, A0A287AYL3, LOC100623897, OR6P1, RETN, A0A8W4FL72, LOC100620490, LOC102166003, GPR63, BMP4, TLR9, A0A287BEC4,
A0A287BSE5, OR5C1, UBA6, LOC110261298, ARHGAP11A, TAAR2, LOC100155561, LOC110259085, LOC110260847, A0A8W4FCB1, SECTM1, LOC100157815, LOC110258724, HRAS, LOC110258643, A0A8W4FP12, LOC100515742, GPR39, OR4K17, LOC100736637, A0A8W4FN47, LOC100620717, LOC110259613, A0A8W4FJ29, ULBP1,
LOC100523426, LOC100157751, LOC110258173, CHRNA3, A0A287B605, LOC110258855, GPR85, A0A287B4T4, LOC110259715, A0A287AY67, LOC100154900, LOC110259721, LOC100513011, LOC100524875, TAGAP, LOC100522729, LPAR5, LOC110258312, NECTIN2, LOC110256301, A0A5G2QWZ0, RAPGEF2, HTR2A, LOC110258753, OR4E2,
LOC100623839, GPR141, GPR50, IL1R1, LOC100525239, ADRA1B, LOC100513516, SRGAP3, LOC100514452, A0A287B3B9, A0A286ZZH3, LOC100154757, PLCB3, ROR2, LOC100155936, LOC100627665, P2RY14, F2R, LOC100624131, OR6K6, LOC106509346, F1RXJ3, FFAR4, RXFP2, ABR,
GPR52, LOC100521998, A0A8W4FCM9, A0A5G2R2G2, LOC100158192, A0A5G2RC32, LOC110259073, LOC110255197, A0A287BPS9, UNC5B, ARHGAP8, A0A8W4FB77, A0A287BDS5, GRK2, LOC100621272, F1S3Q1, LOC100522147, CHRNA2, LOC100738790, LOC100738769, DRD4, APLN, LOC110256238, CALCA, PLCXD2,
LOC110260850, ERBB3, AKAP9, LOC100512766, LOC100738683, PDE4B, LOC100513603, LOC100518850, OR9G4, A0A5G2QHJ2, LOC110258896, LOC100623999, SRGAP2, LOC100737882, A0A287AT53, A0A8W4F6K1, GNAT3, LOC102167894, LOC100156339, A0A287AA36, OR6N2, OR5B21, GPR171, OPN1SW, A0A287B6K9,
LOC100525476, S1PR4, LOC110258241, TAS2R7, KITLG, LOC100516720, TNFSF18, GNAL, PYY, LOC100525618, ICAM4, GPR20, LOC110255200, LOC100523167, A0A287BDN9, LOC100516252, PRLHR, RGL1, FFAR1, CELSR2, STC1, LOC100737941, LOC100516178, PDE3A, LOC110255256,
A0A287A0L4, A0A8W4FM50, RACGAP1, ARHGAP42, OR10A3R, HRH1, CD274, LOC110259718, A0A8W4F7E2, LOC110259611, LOC100516426, TACR1, A0A5G2R9P1, STAT3, LOC110259714, OR13C3, A0A286ZXG0, HCAR1, LOC110258057, F1RQ95, OR6S1, IRS3, LOC100738443, XCL1, A0A287AH17,
LOC100627234, A0A4X1TIL9, LOC110259050, LOC110260842, GRK5, PIK3R2, LOC100152708, A0A287AUP5, A0A287AJK5, TICAM1, LRPAP1, OR10Q1, DIRAS2, PEX11A, PRKCQ, LOC110255239, GPNMB, A0A287ATT4, GPR152, RAPGEF6, LOC110258123, A0A8W4FBJ0, A0A8W4FAP1, A0A8W4FCI8, F1RIK6,
LOC100623704, GPR34, LOC100518434, GPR82, LOC110258043, LOC100521984, PDE1B, LOC110258232, LOC100522664, AMBN, MTNR1B, A0A8W4F8N2, ARHGAP33, OR10J4, A0A4X1TXT8, A0A8W4FBM3, SH3BP1, LOC100523232, LOC396795, RAP1A, DAPK1, GPER1, P2RY12, A0A287BEG3, A0A287BHZ4,
OR5D14, GPR35, CD79B, TACR2, I3LC12, ARHGAP39, LOC100154537, A0A287APU5, LOC110256445, C5AR2, LOC110258718, NGFR, F1RJ99, OR10D1, A0A5G2Q995, A0A8W4FQR9, LOC110258894, LOC100520607, A0A8W4FD95, A0A8W4FCP4, F1SP63, LOC100737467, LOC110259578, A0A287B3L2, GAS6,
GRK7, A0A8W4FE23, A0A8W4FK94, ULK1, P2RX4, A0A287BLL3, VGF, LOC100157808, GPR6, GPR153, LOC110258100, A0A287BH94, LOC100513710, LOC100624632, OTOL1, TRIP10, PLCZ, OR2C3, RGR, LOC110259195, LOC100523049, OR6C2, A0A287B7I1, A0A8W4FE16, UNC5C,
ODAD3, OR4D6, F2RL1, LOC100522184, A0A287AYT5, A0A287ALA6, LOC100627493, LOC100512650, HTR1D, A0A287A6M4, OR51I1, OR6M1, LOC100525554, GCG, BMP5, CHRND, GPR61, LOC110258153, TMEM102, SARM1, P2RY11, LOC110258310, LOC100739563, LAT, LOC100525599,
LOC110258953, CARTPT, OR52H1, FAS, A0A5G2QV13, A0A8W4FFX2, PDE4C, HTR1A, LOC100627324, LOC100525729, OR52K2, GKN1, LOC100155088, HRH2, TLR8, A0A287A0Y9, OR51A7, F1S7F8, A0A8W4FPG3, LOC100511675, GPR160, LOC100510975, TNFRSF21, OR51E2, LOC110255904,
ARHGAP22, GPR173, RASSF1, LOC110259754, OCRL, S1PR5, A0A5G2RCQ8, LOC110259191, DTHD1, OR13C8, LOC100526160, ARRB1, LRP8, FBN2, A0A8W4F7P8, CMKLR2, ICAM1, A0A287B1X0, PPP2R5A, TLR3, LOC110258581, RALA, A0A8W4FJE4, OR52B2, OR4D1,
A0A5G2RF06, LOC100518442, GNAQ, TNFSF15, F1S7L1, A0A8W4F8C9, A0A8W4FCP1, LOC100738814, LOC106504912, A0A5G2QIQ2, UNC5A, LOC146405255, A0A8W4F664, F1S930, STARD8, LOC100625852, A0A8D1EEQ4, LOC110260674, RRAS, A0A286ZV69, A0A287BHN8, LOC100522351, CHRNB1, MYO9A, LGR4,
LOC100156664, LOC100525650, LOC100157018, GPR65, LOC110258886, LOC100158163, PDE8B, IL33, PROKR1, A0A5G2REI5, LOC110258236, ANG, LOC102167475, LOC110258322, A0A287BSW9, HTR1F, LOC100625789, A0A5G2QVF6, LOC100520951, ZP3, LOC106507486, LOC100524015, LOC100511490, ARHGAP30, UNC5D,
A0A8W4FP53, LOC100512466, A0A8W4F8R4, ADRA2C, ITK, LOC100514032, F1RNH5, S1PR2, HTR4, LOC110259472, GPR26, A0A286ZR33, LOC110258386, FFAR2, INSL6, PTGER1, LOC100524490, LPAR1, LOC110259192, LOC100520547, LOC110258181, LOC106504908, A0A8W4FIJ5, OR10Z1, LOC100621657,
LOC100623804, OR52W1, I3L7D7, TRAF4, RRAS2, CYSLTR2, OR6J1, GNA13, LOC100523422, LOC110258216, ADRA1D, OR51S1, A0A5G2QW27, MC1R, A0A8D0PTM3, A0A287B678, A0A5G2QVA1, HSPA8, LOC110258112, I3LDA6, LOC110258933, LOC100518655, LOC110255353, ARHGAP1, IL1RAPL2,
A0A8W4FB31, A0A5G2QS38, PLCL1, LOC110260678, LOC100518356, CHRNA4, OR51V1, A0A8W4F6X6, PPP2R5B, LOC110258425, PTGFR, CHN2, LOC110258877, LOC100518957, P2RY1, LOC100524855, TNFSF13B, HTR1B, LOC100515945, OPN1LW, LOC100524156, NMUR2, LOC110258221, PDE7B, LOC100512715,
SSTR1, LOC100512943, OPRL1, LOC100513843, CHLSN, LOC100156511, A0A287B1H3, LOC100523780, DUSP22, GPR135, LOC110259447, LOC106509349, F1RJ97, LOC100621264, LOC100518500, TRAF1, ICAM2, P2RY13, LOC100627086, TNFSF8, RPS6KB2, LOC110260676, LOC100512836, GNRH1, A0A8W4FIQ4,
GPR142, A0A287B713, LOC100739816, LOC100524388, NDNF, LOC100523079, A0A8W4FMI8, CALCB, A0A8W4FHR2, A0A5G2QCI1, CRADD, PDE11A, SCG2, A0A287A9P6, C1QC, TBXA2R, OXTR, TICAM2, LOC110258642, HTR2C, LOC100621954, A0A8W4FBL7, NPY4R, GNAO1, TENM3,
LOC110255252, LOC100513086, A0A8W4FHM4, LOC100513907, ROCK2, F1SAC9, SIGIRR, LOC100621756, OPRD1, FGF11, A0A286ZJX4, A0A8W4FPL1, LOC110258054, IRAK2, SNX17, GNB2, TRAF6, LOC110258772, LOC110258864, A0A5G2QB27, PREX2, GPR151, OR51M1, LOC100157384, OR10T2,
CCR9, CYSLTR1, LOC100157785, F1RJ96, LOC100623107, LOC100517462, A0A287BJW6, P2RY8, A0A8W4FIN0, OR6X1, A0A5G2QSX0, A0A5G2R6Y6, LOC100516990, LOC110259553, LOC110257984, GRK1, A0A5G2QUC5, A0A287AMB6, LOC100621852, HTR6, A0A287ASE7

Genes annotated directly: involved in, IBA; IEA (222):
LOC110259636, LOC110258546, LOC110258777, LOC100517469, A0A287B143, LOC100516735, LOC110259621, OR1D5, TAB1, OR3A2, LOC110258277, LOC110259694, LOC110258959, LOC110258939, LOC110255244, A0A287AMQ5, A0A287B649, LOC100521430, LOC100517094, A0A8W4FJS0, LOC100513271, A0A8W4FMS2, OR2AT4, LOC100514822, LOC100513947,
LOC110260592, A0A8W4FHH0, LOC100520823, LOC100512888, LOC100523948, LOC100524066, LOC100514947, LOC110259762, LOC106509673, LOC110259035, LOC100512706, LOC102161660, LOC396790, LOC100514092, A0A286ZJM3, LOC100517451, A0A8W4F8W3, LOC100739286, LOC110259757, LOC110258575, LOC110258515, A0A287A3G3, LOC100521247, I3LAA8, LOC110258961,
LOC100521715, LOC100522242, A0A8W4FB36, A0A8W4FCL7, LOC110259175, A0A8W4FME6, A0A8W4F8F2, LOC110258963, LOC100512156, LOC110260594, A0A8W4FKQ7, LOC100516963, A0A287AHE2, LOC100524234, LOC110259020, OR3A1, LOC100622582, LOC110259039, LOC100157704, LOC110259626, TOM1L1, LOC100153261, LOC110258960, LOC110259676, GAB1,
LOC100511804, LOC102165457, IMPA1, A0A8W4FIX3, OR1I1, LOC100626271, LOC106507312, LOC100520124, LOC100154042, A0A8W4F9S3, CLEC1B, LOC100519758, LOC110258978, A0A8W4F978, A0A8W4FIB9, LOC100624207, A0A8W4FHK1, LOC100521182, LOC100525562, LOC100515649, LOC100523591, LOC100511243, A0A8W4FID3, LOC100521356, LOC100736663,
OR7D2, LOC100523171, A0A287BA53, LOC100520543, LOC110258574, LOC110257108, A0A5G2QRZ0, I3L8A5, POMC, LOC100739368, LOC110259644, LOC106507313, A0A287ASD2, LOC100519092, F1SLL7, LOC106504191, LOC100525147, A0A8W4FQB9, LOC100524011, LOC110258685, LOC396788, LOC110259755, A0A8W4FP57, LOC110259650, A0A8W4FJM5,
LOC110258501, LOC100523835, CARD11, A0A8W4F8W6, LOC100737921, LOC110256081, A0A8W4FGL9, LOC100517880, LOC100520481, LOC106509256, LOC100521773, LOC100157267, LOC106508080, LOC110259026, A0A5G2QU17, LOC100737876, A0A8W4FAY5, PTPRM, LOC100511363, LOC100622682, LOC110259632, OR1B1, LOC100514275, OR8S1, LOC110259633,
A0A287ACC0, LOC100155678, LOC100521949, LOC100521068, A0A8W4FPP1, A0A5G2RFG8, LOC100512519, A0A8W4F9H9, LOC110259901, LOC110258500, LOC100523890, A0A287AUD7, LOC110259704, LOC100738217, LOC110258976, A0A287BCB6, LOC100513969, A0A8W4FE26, LOC110259017, LOC110259623, LOC100522178, A0A8W4FM52, GAB2, A0A8W4FG02, OR7G2,
LOC100514318, A0A287AB46, LOC110259628, LOC100514628, LOC100517900, LOC100623462, LOC110259627, LOC100524604, LOC100511247, LOC110258521, LOC110259022, LOC100152475, A0A8W4FNZ7, F1SUP4, LOC100622479, A0A5G2RAS4, LOC110257099, LOC100513718, LOC100511440, LOC110260595, LOC100737069, LOC110256082, LOC110258794, LOC100516336, LOC100622090,
LOC110259634, R1C1, A0A287AWD0, LOC100622893, LOC102166816, LOC110256089, A0A287A6S4, A0A8W4FKA2, LOC100517239, A0A8W4FK53, LOC100737106, A0A8W4FJS6, LOC100523660, TOM1L2, LOC100737025, A0A8W4F6G1, LOC396787, LOC110258563, A0A5G2RCC1, LOC100523420, LOC100626190, LOC100518060

Genes annotated directly: involved in, IBA (209):
PNCK, TM2D2, TCP11, SLA2, CSNK1E, OSCAR, CD300A, TM2D3, YWHAG, A0A287BQ46, NDRG1, CARD14, MOB2, PTPN7, PLPPR1, CBLC, DUSP4, PLPPR2, NDRG2, PTPRA, CSPG4, STK11, COMMD8, PTPRU, A0A5G2QMF6,
OLFM3, ZDHHC18, CD2, LOC106507519, SLAMF7, OLFM4, CBL, FAM3C, GLDN, RHOU, LAMA4, FCAMR, SACK1D, NPR3, LOC100525572, SLAMF1, TCP11L2, NECAP1, LAMA3, CNTNAP4, RHOV, DUSP16, PTPRE, PHKG2, LOC100156074,
RND1, NRXN1, PTPRZ1, LOC100514951, OLFM1, CD84, DUSP8, STAM2, LOC102161780, GIPC3, SAMD15, CAMKV, KREMEN1, GAB3, VRK3, MOS, OLFML2A, PLPP2, VRK2, MAP3K9, LMBR1, TREM2, RND2, CAMK1G, TCP11L1,
A0A287B5J1, MAP3K10, RIPK3, AKAP12, MOB3B, TSPEAR, CNTNAP5, PPM1F, GRAP, RND3, RHOD, TRIP6, KREMEN2, FAM3A, CD244, A0A287A4G3, CD300C, OLFML3, CDK3, CAMK1D, RHOH, PPM1G, MOB3C, PLPP3, TOM1,
PTPN5, MAP3K21, MOB3A, SACK1B, PLPPR3, ILKAP, OSTF1, A0A8W4FCZ3, SACK1E, LOC100512285, RHOJ, LOC110255267, CD69, LOC110255184, PPM1E, DUSP1, CDK4, LOC110260994, DUSP2, PILRA, A0A287BEC3, DUSP9, PTPRC, TREML1, RIPK2,
SACK1C, STK33, FAM3B, MAP3K19, MVP, PTPRF, CEACAM20, MAGI1, F1RSX1, A0A287B6G2, PTPRG, PRKG2, GRAP2, PPM1L, DUSP5, BEX3, CAMK4, DUSP15, SLAMF9, A0A8W4FDW1, PTPRK, PTPN9, RAC2, MAP3K13, BEX5,
CSNK1D, CDK2, CDC42, DUSP10, CDK6, IMPA2, YWHAH, CD48, A0A8W4FF84, LOC100518801, VSTM1, MYLK3, NRXN3, POC1A, CD300LG, PTPRR, TNNI3K, SACK1F, CASKIN1, OLFML2B, TTBK1, RASD1, CSNK1G2, LMBR1L, SLAMF8,
MYLK2, PDPN, LOC100513130, CARD10, LOC110258711, LOC110260316, VRK1, PLPPR5, CSNK1G3, EGFLAM, AGRN, CSNK1G1, TAMALIN, I3LI30, SACK1H, CDC7, PRKAB2, SLAMF6, PTPRT, CASKIN2, CD300H, ANXA1, MAGI3, CD58, PTPRV,
RHOBTB1, LOC100626378, ANGPT4, COMMD4, DUSP6, PLPPR4, PP2D1, CNTNAP1, LY9

Genes annotated directly: involved in, IEA; IBA (12):
- CCN1 (cellular communication network factor 1)
- CCN2 (cellular communication network factor 2)
- CCN3 (cellular communication network factor 3)
- CCN4 (cellular communication network factor 4)
- CCN5 (cellular communication network factor 5)
- CCN6 (cellular communication network factor 6)
- GKAP1 (G kinase anchoring protein 1)
- RASSF2 (Ras association domain family member 2)
- RASSF3 (Ras association domain family member 3)
- RASSF4 (Ras association domain family member 4)
- RASSF5 (Ras association domain family member 5)
- RASSF6 (Ras association domain family member 6)
